Disease: cone-rod dystrophy 21
Species: Caenorhabditis elegans
Database: Alliance of Genome Resources disease annotations
Description: A cone-rod dystrophy that has material basis in homozygous or compound heterozygous mutation in the DRAM2 gene on chromosome 1p13.
Identifier: DOID:0081447
Synonyms: CORD21; DRAM2-RELATED DISORDER
Parent terms: is a cone-rod dystrophy; is a autosomal recessive disease
Evidence codes: IEA electronic annotation

Associated genes (2):
- C33A11.2 (Aa_trans domain-containing protein): implicated via orthology, IEA based on DRAM2 (Hsa), Dram2 (Mmu)
- F11E6.6 (uncharacterized protein): implicated via orthology, IEA based on DRAM2 (Hsa)
